osteoblast
Homo sapiens, TISSUES (Jensen lab), knowledge channel; confidence from 1 to 5

A cell from which bone develops; a bone-forming cell.

Identifier: BTO:0001593
Parent terms: is a osteogenic cell; part of bone
Aspect: BrendaTissueOBO

Genes annotated directly: confidence 4, UniProtKB-RC (13):
- XRCC5 (X-ray repair cross complementing 5)
- OMD (osteomodulin)
- XRCC6 (X-ray repair cross complementing 6)
- ITGA11 (integrin subunit alpha 11)
- DLX5 (distal-less homeobox 5)
- MSX2 (msh homeobox 2)
- DBN1 (drebrin 1)
- NAA15 (N-alpha-acetyltransferase 15, NatA auxiliary subunit)
- LRP5 (LDL receptor related protein 5)
- CCL28 (C-C motif chemokine ligand 28)
- ITGA7 (integrin subunit alpha 7)
- ATP2B1 (ATPase plasma membrane Ca2+ transporting 1)
- RUNX2 (RUNX family transcription factor 2)
